Organism: Homo sapiens
Source: miEAA, NPInter mature

microRNAs (4):
- hsa-miR-219a-5p
- hsa-miR-760
- hsa-miR-145-3p
- hsa-miR-4782-5p

microRNA set: NONHSAG029356
